# DNA ligation

Organism: Homo sapiens
Source: Harmonizome dataset GO Biological Process Annotations 2023
Set type: biological process
Association: gene-biological process associations from curated gene annotations
Measurement: association by literature curation

The re-formation of a broken phosphodiester bond in the DNA backbone, carried out by DNA ligase. (Gene Ontology, GO_0006266)

Genes (8):
- TOP2A (DNA topoisomerase II alpha)
- PNKP (polynucleotide kinase 3'-phosphatase)
- NHEJ1 (non-homologous end joining factor 1)
- LIG4 (DNA ligase 4)
- XRCC6 (X-ray repair cross complementing 6)
- XRCC4 (X-ray repair cross complementing 4)
- LIG1 (DNA ligase 1)
- MGMT (O-6-methylguanine-DNA methyltransferase)

Link: http://amigo.geneontology.org/amigo/term/GO_0006266
